Relations of Homo sapiens RIOK2 in curated interaction databases, through Pathway Commons

RIOK2 interacts with ABCF3 (BioGRID) [PMID 33961781]; ABT1 (BioGRID) [PMID 33961781]; ACACA (IntAct/BioGRID) [PMID 23455922]; ACIN1 (IntAct/BioGRID) [PMID 32707033]; AKR7L (BioGRID) [PMID 33961781]; AMY2A (BioGRID) [PMID 33961781]; ANAPC15 (BioGRID) [PMID 33961781]; APP (BioGRID) [PMID 21832049]; BCAR1 (BioGRID) [PMID 33001583]; BCAR3 (BioGRID) [PMID 33961781]; BCLAF1 (IntAct/BioGRID) [PMID 32707033]; BEND3 (IntAct/BioGRID) [PMID 23455922]; BIRC8 (BioGRID) [PMID 33961781]; BYSL (BioGRID) [PMID 33961781, 35271311]; C1orf35 (BioGRID) [PMID 33961781]; CALCOCO2 (BioGRID) [PMID 33545068]; CAPN12 (BioGRID) [PMID 33961781]; CAPZB (BioGRID) [PMID 35271311]; CDC20B (BioGRID) [PMID 33961781]; CDC37 (BioGRID) [PMID 36736316]; CENPJ (IntAct/BioGRID) [PMID 26638075]; CFTR (IntAct) [PMID 36012204]; CHD4 (BioGRID) [PMID 36736316]; CLTCL1 (IntAct/BioGRID) [PMID 32707033]; COX7A2 (BioGRID) [PMID 36736316].
RIOK2 interacts with CSNK2A1 (IntAct/BioGRID) [PMID 22113938]; CSNK2A2 (BioGRID) [PMID 35271311]; DBN1 (IntAct/BioGRID) [PMID 32707033]; DCK (BioGRID) [PMID 36736316]; EFTUD2 (BioGRID) [PMID 28515276]; EGFR (BioGRID) [PMID 24797263]; EGLN3 (BioGRID) [PMID 26972000]; EHHADH (BioGRID) [PMID 33961781]; EIF3A (IntAct/BioGRID) [PMID 23455922]; EIF3B (IntAct/BioGRID) [PMID 23455922]; EIF3L (IntAct/BioGRID) [PMID 23455922]; EPHX1 (BioGRID) [PMID 35831314]; EWSR1 (IntAct/BioGRID) [PMID 23455922]; FBXO5 (BioGRID) [PMID 33961781]; FOXN2 (BioGRID) [PMID 33961781]; G3BP1 (IntAct/BioGRID) [PMID 23455922]; GFUS (IntAct/BioGRID) [PMID 21988832]; GHITM (BioGRID) [PMID 33961781]; GRB7 (IntAct/BioGRID) [PMID 31980649]; H2AC20 (IntAct/BioGRID) [PMID 32707033]; H2AJ (BioGRID) [PMID 33961781]; H2AZ1 (IntAct/BioGRID) [PMID 32707033]; HBP1 (BioGRID) [PMID 29911972]; HDLBP (BioGRID) [PMID 36244648]; HECTD1 (IntAct/BioGRID) [PMID 23455922, 33711283].
RIOK2 interacts with HNF4A (BIND) [PMID 14988562]; HNRNPU (IntAct/BioGRID) [PMID 26496610]; HP1BP3 (IntAct/BioGRID) [PMID 23455922]; JADE1 (BioGRID) [PMID 33961781]; LBH (BioGRID) [PMID 33961781]; LMNA (IntAct/BioGRID) [PMID 32707033]; LTV1 (BioGRID) [PMID 35271311]; MACROH2A1 (IntAct/BioGRID) [PMID 32707033]; MINK1 (BioGRID) [PMID 33961781]; MRPL33 (BioGRID) [PMID 36736316]; MRPS27 (IntAct/BioGRID) [PMID 23455922]; MRPS33 (BioGRID) [PMID 35831314]; MTCL3 (BioGRID) [PMID 33961781]; MYC (BioGRID) [PMID 29467282]; MYO1C (BioGRID) [PMID 33961781]; NKAP (BioGRID) [PMID 36736316]; NKAPL (BioGRID) [PMID 36736316]; NOB1 (BioGRID) [PMID 35271311]; NR2C2 (BioGRID) [PMID 30463901]; NSRP1 (BioGRID) [PMID 35271311]; NUP50 (BioGRID) [PMID 33961781]; PARP1 (IntAct/BioGRID) [PMID 23455922]; PIP4K2A (BioGRID) [PMID 36736316]; PIP4K2C (BioGRID) [PMID 33961781, 36736316]; PLEKHA4 (BioGRID) [PMID 31091453].
RIOK2 interacts with PPP1CC (BioGRID) [PMID 30344098]; PRDM16 (BioGRID) [PMID 32296183]; PRKN (BioGRID) [PMID 35509820]; PYHIN1 (BioGRID) [PMID 28077445]; RAF1 (BioGRID) [PMID 36244648]; RALY (IntAct/BioGRID) [PMID 32707033]; RECQL4 (BioGRID) [PMID 29229926]; RELA (IntAct/BioGRID) [PMID 21988832]; RIOK1 (BioGRID) [PMID 35831314]; RPL26L1 (BioGRID) [PMID 33961781]; RPL27A (BioGRID) [PMID 33961781]; RPRD1A (IntAct/BioGRID) [PMID 21988832]; RPS11 (BioGRID) [PMID 35271311]; RPS13 (BioGRID) [PMID 33961781]; RPS16 (BioGRID) [PMID 33961781]; RPS6 (BioGRID) [PMID 33961781]; RPS8 (BioGRID) [PMID 33961781]; RPSA2 (BioGRID) [PMID 33961781]; RTF1 (BioGRID) [PMID 36736316]; RTRAF (IntAct/BioGRID) [PMID 32707033]; RYBP (IntAct) [PMID 34316702]; SERBP1 (BioGRID) [PMID 28695742]; SERF2 (BioGRID) [PMID 33961781]; SMAD3 (IntAct/BioGRID) [PMID 21988832]; SMAD4 (BioGRID) [PMID 31932471].
RIOK2 interacts with SNRPA (IntAct/BioGRID) [PMID 32707033]; SNRPC (IntAct/BioGRID) [PMID 32707033]; SPCS1 (BioGRID) [PMID 33961781]; SPIN1 (BioGRID) [PMID 33961781]; SRPK1 (BioGRID) [PMID 33961781]; STK11 (BioGRID) [PMID 33961781]; STOML2 (IntAct/BioGRID) [PMID 32707033]; TAF10 (BioGRID) [PMID 36736316]; TAFA3 (IntAct/BioGRID) [PMID 28514442, 33961781]; TAX1BP1 (BioGRID) [PMID 33545068]; TIPARP (BioGRID) [PMID 35439318]; TMEM63A (BioGRID) [PMID 33961781]; TNFAIP3 (BioGRID) [PMID 31471107]; TSR1 (BioGRID) [PMID 22939629, 26344197, 35271311]; TUBA8 (BioGRID) [PMID 33961781]; TXNL4B (BioGRID) [PMID 21048991]; VPS16 (IntAct/BioGRID) [PMID 26496610]; VPS26A (IntAct/BioGRID) [PMID 23455922]; VPS35 (IntAct/BioGRID) [PMID 23455922]; XPO1 (BioGRID) [PMID 26673895]; ZRANB1 (BioGRID) [PMID 35944360]; ZRANB2 (BioGRID) [PMID 35831314].